Organism: Homo sapiens
Source: Harmonizome dataset GO Biological Process Annotations 2015
Set type: biological process

Genes (270):
GREM1, TERF1, TPR, NSD2, CUL4A, CXCL8, BMP6, NF2, ANKRD1, APOBEC3G, JUN, ENPP7, PPP4R2, IL3, PID1, MIS18A, WRAP53, SMC3, BRCA2, POLH, INO80, OGA, GDF2, DNA2, UIMC1,
PLA2G1B, KCTD13, AIFM1, STAT6, KLF4, TGFB3, KITLG, ABRAXAS1, TFDP1, DEK, MEN1, UBE2N, IL2, ALYREF, KDM1B, DNAJC2, IGF1, MSH6, KPNA1, CERS1, RNF8, TIPIN, ATRX, CDAN1, PDGFRA,
DFFA, WRNIP1, CDKN1A, MAPK15, PPP2CA, PCNA, EREG, SETMAR, IGF1R, ADIPOQ, BMP4, PRDM9, PPARGC1A, MYC, FOXM1, POLQ, WIZ, GPER1, BRCA1, PAK3, SHC1, CHEK2, E2F8, SENP2, CACYBP,
H1-8, CALR, BAX, TNFSF4, RNF168, RAD52, PPP2R1A, SRC, DUSP1, HUS1, MAS1, TGFB1, BCL6, CD28, UBE2V2, AXIN2, PPP4C, PDGFB, TOP2A, HRAS, RAD51, RTEL1, RAD18, ACD, INS,
RAD50, MCIDAS, LONP1, RAD17, YLPM1, INPP5K, IER3, TRIP12, CDT1, NOX4, TNKS2, PRDM14, SMARCAD1, ERCC4, RPS3, INSR, EYA1, THOC1, PRKD2, ARRB2, SUPT6H, POT1, SPI1, GLI1, CDC6,
CCDC88A, TNFAIP1, CDC7, EGFR, TERF2IP, STOML2, PIF1, MSH2, CCNB1, EXOSC3, GSK3A, TICRR, MAP2K4, RAD51AP1, CDK1, CD40, WAPL, GTPBP4, CEBPG, HMGA2, DSCC1, RNF169, GMNN, TNFSF13, MSH3,
PAXIP1, TSPYL2, BMP5, TOM1L1, SIRT1, PARM1, FBXW7, APOBEC3H, TTF1, BLM, RAC1, S100A11, NPAS2, IL7R, NDFIP1, DHX36, FGFR4, TERF2, CTC1, BMPR2, CLCF1, EHMT2, TET1, IL27RA, APBB1,
FOXP3, TMEM161A, FIGN, ESCO1, ZRANB3, CDC42, MPHOSPH8, PARP3, UBR5, ERCC1, IL6, GRHL2, RGCC, PDGFA, FIGNL1, FGF10, SMC1A, ESCO2, KPNA2, GLI2, CSF2, PDGFRB, ZNF93, UBE2B, CASP3,
PDS5A, UCN, ILKAP, STN1, OTUB1, ID3, APEX1, CDK9, TBX21, ATF1, EYA3, ZNF91, PRKCG, DBF4B, ACVRL1, TRIM28, PINX1, NPPC, CIDEA, NPM2, TP53, PARPBP, ANKRD17, MLH1, ATR,
IFNG, SPIDR, APAF1, PPARG, GZMA, NUDT16, E2F7, IL10, NPM1, LIG3, HCRT, MGMT, APLF, BABAM2, TNKS, SIRT6, USP1, H2AX, DPPA3, HGF, MRE11, BABAM1, PML, DNMT3A, CHEK1,
TWIST1, RPA2, NBN, GJA1, PFN1, SH2B1, CDK2, STAG2, TINF2, AREG, BRCC3, IL4, PARP10, TEX15, APOBEC3F, EPO, GSK3B, DACH1, PDGFC, PIK3CA

Set: regulation of dna metabolic process
Any process that modulates the frequency, rate or extent of the chemical reactions and pathways involving DNA. (Gene Ontology, GO_0051052)
Link: http://amigo.geneontology.org/amigo/term/GO:0051052
